Organism: Mus musculus (genes given as human orthologs)
Source: Harmonizome dataset MPO Gene-Phenotype Associations
Set type: phenotype
Association: gene-phenotype associations from phenotyping studies of knockout mice
Measurement: association by various assays depending on phenotype

Genes (2169):
PIK3CB, CAPN1, CRLF2, GGT1, CD14, HSD17B11, MMP9, ARHGAP1, FASLG, FGF7, CABIN1, CD70, EP300, RAB27A, NOTCH2, MCM4, LRRK1, NHP2, ARSA, IL4R, FYN, PKNOX1, BTK, SH3BP2, LIG1,
LAX1, CCN3, FAM20C, CXCL10, SMPD1, PIK3AP1, BCL11A, PLAUR, ITGB2, PRPSAP2, GJC1, ATP6V0A1, SPHK1, DMTN, IL17RB, SRGN, TLX1, CELSR1, SLC19A2, IL2RG, LAIR1, ANGPTL2, PPBP, PECAM1, FGFR3,
ARSG, PLA2G15, ICAM1, TEC, CLCA1, BMAL1, ANPEP, PAX1, PELI3, PLXNA1, MLLT3, CCL13, RIC1, IFNG, PRSS50, SIRT2, IL17C, MED18, SIX1, ADA, HFE, TCF21, HOXA9, MYO9B, AGER,
PIK3CD, ADAM8, CHD2, FANCA, APOBEC3B, SMURF2, SPI1, GON4L, DOCK3, RIPK1, ABCB1, IL6R, ADORA3, IFNB1, SMAD7, LY9, TESPA1, ARG1, GAPT, PAPPA2, CD99, RAP1A, NDST1, DUSP1, PLVAP,
AP1G1, NME2, PML, MAP4K3, FGFRL1, CDX4, FLVCR1, PTGER4, ITGAE, MIR142, SIRT6, BLOC1S6, IL2, E2F4, NODAL, ADD2, SIGIRR, CCR3, SPRED1, NOS3, MGAT4B, CD74, MTA3, CD22, MGAT1,
C1orf198, EPGN, CD4, MCM6, TNFSF13, SERPINI2, PTF1A, AP2A2, B3GNT6, PMAIP1, SH2D3C, ABHD5, CLIC1, AVPR2, AIM2, POU2F2, TLR4, CDKN1C, MRPL54, SELENOK, TMEM109, SGO1, DST, BCL6B, RSAD2,
TAX1BP1, POSTN, RPS7, TBK1, GNMT, NEU1, TCF7, CISH, FSHR, SEPTIN8, GCNT2, LMNA, TBC1D2B, KL, FLT1, LNX1, SLC40A1, GSX1, RPL27A, TMEM94, MAP2K6, TERC, ST3GAL4, CLEC4G, HLA-A,
TNFRSF25, RHO, EDNRA, ACSL4, BRCA2, FECH, DAD1, ADAR, G6PD, HNRNPD, MTUS1, CD8B, ACVR2B, NFATC1, SARM1, LIMK2, MEPE, LCP1, TLR7, ODAD3, BIRC2, MAPK3, KDM6B, MIF, PKD2,
DUSP16, BBS5, MAML1, DLK1, MYD88, IRF8, MIR150, RAC2, MALT1, ABCC4, GCNT3, S100A4, SAP130, MYB, RNF168, MZF1, ARID5A, HHEX, SH2D1A, SYK, IL11RA, ADCY9, SLC4A1, MIR181D, IRF2,
FCER1A, RAP1B, HK1, SUCNR1, EN1, IL7R, TLR5, TIGIT, F2RL2, PFKM, PICALM, IGHG1, PROS1, FBLIM1, ITGB5, SERPINB9, GPX3, JMJD6, AP2B1, SCARB1, EIF2AK2, DCC, IL9, MB, SNX27,
SPINK1, ICAM4, DNAI1, CHRNB2, IL10, IFITM1, JUND, IL10RB, RPA1, IRAK4, NF1, ST14, LY86, TANK, AZGP1, THEMIS, ITGB7, HIVEP2, DHRS4, RASGRP2, ADRM1, MARCHF1, HELLS, CCR6, S1PR5,
IL21R, GALNT1, MIR144, ADGRE5, LEPR, CAPG, RNF8, LRRK2, ARHGEF2, RAF1, AGTR1, STAT6, PAX9, KERA, PTPN2, SLC4A2, NKX2-5, NGFR, HOXA1, GPSM3, MAP4K1, KCNJ12, CACNA1A, LAPTM5, RGS13,
TOB2, NSMAF, SMAD3, NEK1, NCOR2, MGAT2, NR3C2, CASP4, PRKAB1, TNFRSF11B, RAPGEF6, CXCL14, CASP9, PPIA, JUN, TBC1D4, DRC1, TCF4, DUSP2, TNFSF10, STARD13, ABCG5, IL13, C4A, EYA1,
EXO1, SPARC, GP1BA, SLX4, SRSF4, CYP27B1, SOX11, TNFRSF13C, HEXB, CD86, ITGA4, CDH5, EGFR, HSH2D, IL12B, GADD45A, IL23A, BAG1, SPRED2, CHST4, ABCC1, IFT20, AKAP12, RANBP10, STK16,
SIGLEC9, RASA3, HLA-G, FEN1, PTPRC, RASA4, MIB1, LFNG, PIK3CG, MYO1C, TNFSF14, CACNB4, PARP1, AKAP9, SAMD9L, HRH1, DTX1, DNAJC15, PLAU, TNIP1, NCOA6, DUSP10, FGFR2, MAP4K5, OCA2,
LRFN2, MTRF1, ERP44, PLAT, PLA2G10, PLEK, ABCC10, PSMB10, LYL1, F3, PDE6B, GSE1, NQO2, PTPRJ, GAB2, LTB4R, HBZ, L3MBTL3, TGFBR2, THBD, MFAP2, IER3, AHCYL1, CASP8, SLC22A6,
POU2F1, RBP1, REN, CERS6, DCSTAMP, TMC6, MTA2, E2F1, SSBP2, IL25, TP53, NPR3, LUM, NFKBIB, SOS1, TOP3B, EPM2A, RIPPLY3, TDP2, CLIC4, GNAI3, IL13RA2, MED30, SIGLEC10, TGM2,
ST6GAL1, RUNX1, PAWR, GBP5, BIN3, CNN2, IRAK3, GPR34, RNF10, SCN2A, IAPP, PTGDR, MDK, NFATC2, SPPL2A, IGLC1, NOS1, MRE11, CCL7, MBP, AGL, DNMT3B, ARF6, ELP1, GSTA3,
SCARF2, FCRLA, ETV2, PTPN22, PRG2, GNB1L, JAM2, ITGA2, MAP2K4, DRD2, PON2, ESAM, CTNNB1, GALR2, CX3CR1, ATP1A3, BHLHE40, PTPRE, SATB1, CIITA, HAMP, PAK2, CYP7B1, EDARADD, CP,
FZR1, TNFRSF18, TGFB1, STX11, DIDO1, JAG2, RAD54L, NUP98, GFI1B, TNFSF11, P2RY1, COL10A1, PLA2G5, EPG5, MDC1, CD33, CACYBP, EPX, RASSF2, RC3H2, PTH, MAFG, LRMDA, CFTR, STAT5B,
TEK, HSD17B4, PPP3CB, C3AR1, FFAR2, TFRC, DKK2, ARHGDIA, AKT1, EPOR, P2RY12, SPNS2, PTGS1, CD79A, HR, BECN1, CD8A, C1QTNF3, CMA1, AGPAT2, NR2C2, CARMIL2, IL20RB, PLCG2, TOX,
MPZ, ATP8A1, AICDA, JAM3, IFT140, NLRC5, SLAMF1, RGS1, CYP11B2, CBX2, DNASE1L2, MYO6, PRAM1, DKK3, MYO1E, LZTR1, CLCN3, SIPA1, ALOX15, CBFB, POLB, STING1, SEPTIN5, NCOA3, TPMT,
SAC3D1, BAX, GPRC5C, BBC3, MILR1, CTSA, PIM1, AMPD3, BCL2, GP6, MYSM1, ADAMTS13, TBATA, PTHLH, ARHGEF6, SH2B3, PRDM1, LGALS9B, PRDM16, INVS, RFX5, GRK6, ING1, ABCD1, ATG16L2,
NHEJ1, GIMAP1-GIMAP5, PRNP, TLR3, THBS2, G6PC3, LCN2, HIRA, ALDH1A2, IL2RA, MYC, TMUB1, TNFSF13B, PER2, KLF2, KIFAP3, RIPK2, DDX27, EBAG9, CCNB2, TOM1L2, ICMT, ALOX5AP, FHIT, BCL10,
IL17F, NFATC2IP, ITGA6, PCNA, PDCD1LG2, ELANE, KPNA1, BLOC1S4, TLR1, WHRN, DEF6, RHOF, TNFSF9, OGG1, KDM6A, FARP2, CYS1, NFKBID, HLA-E, MEP1A, FES, OSMR, KLRK1, APEX2, FLG,
SOCS2, NR3C1, MAP3K8, SOCS1, SLAMF7, NFKB1, SULT1E1, CSF2, NDST3, SLA, INHA, LBP, CRKL, SERTAD2, DLL1, DIAPH1, ABCG1, CD93, DCLRE1C, ABCD2, LILRB3, GZMB, FKBP11, CD101, GPR84,
ELOVL4, CEP290, MGAT5, DEGS1, MSR1, NFKB2, PSAP, SLC19A1, KDM5A, HOXB8, IL34, LIPA, RIOX2, MCM2, BIRC3, GPI, PSTPIP1, PKHD1, DMTF1, CLEC1B, FAHD2B, IL13RA1, HNRNPLL, B2M, ERCC8,
SUV39H1, HCLS1, ERCC2, CD7, RPSA, PPARG, SHCBP1, MCPH1, ABCB6, STAT4, FCGR2A, ATM, SFRP1, IL5, ARPC4, REL, ASL, DAPP1, NOD1, NLRP12, MX1, PLD1, RUNX3, SAFB, FOXP2,
KITLG, CBFA2T3, SPIB, PDCD1, GNA11, PRSS16, STAT3, OTUD7B, HMGA1, CEBPA, CYTIP, ALOX12, STAT2, SERPIND1, CYCS, PSTPIP2, QKI, PRDX2, NRAS, IGF2R, ACTN4, SOX13, RNASE10, RARRES2, PREP,
RSAD1, GCK, COP1, TLR8, RHBDF1, CLEC10A, NCR1, TIA1, BAG4, LRP5, TNFRSF21, APC, BGLAP, CHRD, RCAN1, GJC2, TG, PTK2B, GDF15, TMPO, TMEM79, HAVCR2, MYT1L, SNAP47, HAX1,
FCRLB, GDF11, NDFIP2, ATP7B, GCLC, STIM1, GALC, STK11, SLC4A4, ERCC1, SNAI2, PDCD10, PFDN1, CD28, RAG2, PRKCD, PSIP1, TIPE2, MMP2, RELB, CLNK, MCM9, DNAJC19, FIG4, ANXA2,
PRDX1, HDC, GIMAP4, TNS3, AMPD1, CEBPB, MXRA7, SYTL1, MED24, MATK, IL18R1, CORO1A, MYO1F, TNIP2, CTLA4, NPY1R, CD276, TNF, LTBP4, SLC7A7, CCR9, FOXP3, ADGRF5, MPI, LDHA,
ETV6, ANKH, CD320, ABRAXAS2, CDKN2A, IL20RA, LECT2, KLHL6, EVL, CNOT3, HMGB3, NEDD9, DPH1, LTF, FBXL3, PAX5, MMP28, ADAM17, GNPTAB, SERPINE1, CH25H, SGMS2, TBC1D10C, SUZ12, LCK,
FANCC, IFNGR2, SMARCAL1, CRLF1, CD68, DHX58, GABPB2, SIRT1, LAMA4, TNFSF15, CD3E, IGLL1, GATA3, ADD1, AKAP13, MIR451A, MTSS1, FLT3, GAS6, RIF1, CLCN2, CACNB3, CLEC4D, ATF2, REV1,
AQP9, RASGRP3, PADI2, PIK3C2A, SGSH, B3GNT2, DSG4, MEIS1, NLRP10, BMP4, CLDN18, PRKD2, NINJ1, HDAC6, CXCL13, GSN, MSI2, IGFBP2, NCEH1, TCHP, INS, KDM4C, HOXA5, ASXL1, GCNT1,
KAT6A, EDIL3, RFTN1, BAD, ALPL, FLNA, DOK2, THRA, SASH3, CLEC4E, ARID5B, HLA-DMA, GNAI2, CHRNA9, IL1R1, CERK, GJA1, MIR223, MMP12, HMOX1, TP53BP2, NPRL3, MRC1, CPAP, HVCN1,
MMP7, S1PR2, CLEC6A, RXRA, PTGDS, TMEM68, CAMK4, ERFE, ITPKB, SLC7A1, GPR107, SFN, DNASE2, SELENBP1, PINX1, BID, POLE, TOMM5, TLR6, GFI1, ACSL3, FAM117B, B4GALT1, MFNG, CDK5RAP2,
JAK3, NCOR1, IL15, NLK, MCF2L, MAEA, LAG3, CYBA, COL4A5, JARID2, PPP1R15A, CCL11, SPIC, CTBS, ICA1, ORAI1, IMPDH2, KMT5B, P2RX5, F9, FADS1, ESRRA, ACVR2A, KLF6, MAVS,
CD1D, PTGIR, PEDS1, ARID4A, PTCH2, DGKA, FCER2, STXBP2, DOK3, CSPG4, DAW1, HYDIN, IL12A, HOXB6, STK17B, PTRH2, ANKRD11, RHOH, DYRK3, MORF4L1, TMEM127, GDF1, HLA-DQB1, SPINK5, RNF19B,
FZD9, STAG1, JAK1, SPP1, PRKCQ, PSMB9, SLC25A37, SCG5, PSME2, HPS1, ERAP1, ELF4, C5AR1, GRAP, ERG, PYCARD, DOCK7, SCARF1, MAD2L1, POLG, PLXND1, ESYT3, NEDD4L, NXNL1, ATP11C,
MARK2, POU1F1, MC2R, RECQL4, APLF, RTBDN, EHD1, GAP43, CCR5, TIRAP, BLOC1S3, EFS, TFAP4, ACHE, PANX1, CAPNS1, MCL1, IGHM, IL16, ITGA2B, ITFG2, MLKL, HEPH, SETD5, COL4A3,
BHLHE41, NFE2, C14orf119, ITGB3, MDM4, DOK1, IL17A, LPAR2, ID2, ENG, IL36R, SOX17, LIMD1, TGFBI, CD19, EP400, HRH4, LAT, RRM2B, ATG5, S1PR4, CLSTN1, LBR, MAPRE3, CD40LG,
AIF1, FBN1, PGLYRP2, TNFRSF1A, CBS, TAC4, GNAZ, BAK1, PTCRA, LHCGR, EEF1E1, PRF1, TAPT1, CTC1, PHEX, ID3, AHNAK, HP1BP3, PTPN13, ERCC6, CRH, MARCHF7, RUVBL2, LDB1, SMG1,
PRPH2, METTL24, FOXP1, GLRA1, SERPINB1, CCDC86, SWAP70, JDP2, SPEN, MIER1, ARNT, FXR1, LAMA2, SEMA3A, CBLB, BCL2A1, GPR183, DUSP6, CD84, DIP2B, CD207, PTEN, CUX1, FNIP1, SKAP1,
KLF1, GRB14, TGFB2, AR, GPC4, DAP3, SH2D1B, SETD1A, EIF2AK1, RCOR1, GPR55, MXD1, IL33R, SQSTM1, FBXW7, AZI2, MPV17, CEBPE, NPC1, PGAP3, ELMOD1, APBA3, CLEC4F, ITGAL, RHBDD3,
MPZL3, CXCL12, IGHD, CTSD, FOXO3, PPT2, PBX1, KLHDC2, SMC3, PADI4, PTX3, HIVEP3, OED, PI16, SOX4, TMOD3, MEFV, LRP2, PTPRCAP, TACR1, TP73, GRAP2, PDPK1, BST2, EBP,
PTPN9, G6PC2, PDLIM1, CREB3L1, FCAMR, IL3, NIPSNAP1, ASPM, BACH2, ERN1, SHH, THRB, SELP, SPTB, MUC2, SELE, IL6, APRT, BATF3, CREBBP, ANK1, NDUFS4, HOXB4, SMARCA4, CLCN7,
IL31RA, RASGRP1, EOMES, SGPL1, SMS, SETMAR, SAMSN1, FRZB, ADORA2B, IL10RA, CDKN1B, ICOSLG, NRP1, CDKN2B, PIP, ATMIN, DDIT3, GBA1, IL7, BOK, NEIL3, IMPDH1, SIRPA, FCER1G, CNTF,
DLC1, MERTK, MMP24, PSME3, CXCR2, LEP, IL23R, PTPN6, CARM1, SOAT1, EEF1A2, RORC, PDLIM7, NFKBIZ, AP3B1, PCSK5, GZMA, PIM2, NDUFS3, CD79B, FAM53B, CHST15, RIGI, PPT1, ANO6,
MMP14, MMP19, F2, CYP11A1, CIROZ, NBEAL2, EIF2B5, EPS15, PRAP1, CASR, TBC1D32, NBN, DNAH5, SMAP1, BMPR2, MR1, PDK4, PRKDC, HGF, IL1RN, BSND, EWSR1, CCRL2, SP1, CRIP3,
BNIP3L, ARID1A, TIMMDC1, HSPG2, SIGLEC1, LAMP2, IL27RA, GNRH1, INHBA, ABL1, SH2D2A, PROCR, POLQ, KPTN, FYB1, IRF4, NQO1, NTAN1, MS4A2, DLG4, AP3D1, CHST2, ABCA1, CHUK, ID1,
NFE2L1, PITX2, KDM8, MAN2B1, ATCAY, PCTP, PNP, EPHB6, PITRM1, CBX4, CD40, SLC7A11, SOD1, BCL2L1, TNFRSF14, PSPH, EDC4, HJV, ARHGAP15, CBX7, FASTK, CLPP, FUT7, MTTP, GPER1,
SLC39A3, FAIM, NDST2, SAP30BP, PKN1, HAVCR1, TERT, PRMT8, SIGLEC8, KCNN4, CTSC, DCBLD2, HPS5, ARL4D, KIT, AVPR1A, HLA-DOA, SMAD5, SPSB2, MBTD1, SIRT7, MPP1, MAP3K14, ADM, IL36RN,
SNORD50B, EXOC6, BANK1, RASGRP4, APPL1, INCA1, NR1H4, ADH5, PRKCZ, CARD11, MAP3K4, HPS4, MYH9, ERF, IRF7, LHX2, RPL22, PHYKPL, PTN, SEMA4D, MPL, ADIPOQ, MIR122, NOTCH3, NPPA,
MFAP5, MADCAM1, PGM3, GP1BB, THBS1, PCMT1, IRF5, ADRB2, TNRC6A, HUS1, RAB5C, CHRM1, NBR1, MSH2, FOSL2, HPS3, ELAVL1, IDO2, IKBKG, CACNA2D2, IFI44, POLL, CNR2, SSTR4, IL18,
ANXA1, CXCR3, MRAS, MPO, ITGB1, CYLD, MPIG6B, EPAS1, ABHD12, P2RX4, CARD9, CD72, ECM1, RBBP7, DPY19L3, PCLAF, CD151, DAB1, CHSY1, ENTPD5, PRKCE, TAL1, RGS2, ARHGDIB, RNASEL,
KCNIP4, SKIDA1, C3, CBX6, CD274, RGS16, DOT1L, KMT2E, DOCK8, CDX1, PDE4D, CAMP, PLEKHM2, IL1B, RASSF5, FUT4, IRF1, MYCL, CSF2RB, MC4R, C8B, ARHGEF5, ASB1, BCO2, CASP3,
GPC3, SEMA5B, PERP, FGA, PLCL2, PTGER1, PAX3, CXCL9, NFIL3, OXR1, SELPLG, BSCL2, SACK1G, FBXO4, SLCO1A2, STAT5A, SCMH1, CCL3L3, RETREG3, MCM3, MFGE8, GATA2, AQP2, PTGDR2, SP4,
PLCB2, RETNLB, PELI1, SLC29A3, LTBR, BCL6, SLC11A2, SOD2, POLH, PIK3R5, CCDC39, TP53BP1, NKX3-2, OXSR1, FCGRT, CALCRL, EBI3, PIP5K1B, DEDD, PLCD1, TMEM98, COL4A2, GPC2, PCGF3, COL4A1,
IREB2, KRT1, LTB4R2, TACC3, PLA2G3, HMGN5, PIAS4, OPRM1, ACKR4, PLP1, FOSL1, LYST, PRKCB, ACP5, PKLR, SGMS1, CD300LF, NEDD4, STK36, BLNK, FOXQ1, CRLF3, POU2AF1, NAGLU, ATAD5,
VCF1, NDRG1, SLC25A4, TNS2, PPP1R15B, ADCYAP1, NFAT5, CIDEB, OSCAR, MAP2K7, CCL5, SFTPD, IL15RA, CYP19A1, NPY2R, SNORD50A, AKR1A1, GJD4, DUSP4, SERPINC1, IRS1, CIAPIN1, AGO2, STK4, MAN2C1,
COL1A1, PLEC, FADS2, CDH17, FLOT1, CCDC171, IL12RB2, POLM, ROCK1, HYAL2, RXFP2, CD300C, CPSF3, ADGRB1, SORBS1, SERPINB2, CD5, KXD1, PSMB11, CX3CL1, EGR1, NCKAP1L, TCF12, CCND3, NLRC4,
TCIRG1, MKS1, CCR2, SHARPIN, GPR15, ELF1, H2AX, CARTPT, TET2, TNFRSF17, CD38, GATA1, GCNT4, GUCY1A1, PLA2G6, CD47, IL17RA, HRG, MBTPS1, CTSV, CD300A, S1PR3, KISS1R, TNFRSF1B, ABCG2,
TLR2, FBXO7, NPHP3, SLC35D3, RHOG, LYZ, IL12RB1, CD44, BBX, RPRD1B, ERCC5, REV3L, CTSK, SLC20A1, POMT1, LTB, NPM1, PROX1, TLR9, ATF3, CBX5, BIRC6, KEL, PCSK1, IFT38,
IL6ST, LGALS3, NFE2L2, OTULIN, HHIP, DGKZ, TK1, PEX7, HIP1, SPHK2, DNAAF4, CCR4, CSF1, BRD1, RC3H1, FARSA, BCL3, KCNJ9, ERO1A, S1PR1, PLEKHG1, GPRC5B, FERMT3, PTTG1, DKC1,
GPR65, TNFRSF10A, NCF1, DSG3, MAPK8, RAPGEF2, ADAMTS6, PATZ1, PREX1, TAP1, GRN, APOE, FLT3LG, LDLR, COMMD3-BMI1, DOCK2, MED1, FGF23, AP4E1, BUB1, TAP2, IFNAR1, GYPA, GLMP, LMO2,
SLC46A2, KRAS, ACE, GHRHR, PRKG1, NIPAL3, NT5E, IL4, CDKN2C, SENP1, FCGR1A, MAN2A1, TMPRSS6, TICAM1, RRAS2, CD3G, SKP2, RHAG, CTTN, TNFRSF4, CSF3R, KCNA5, SCIMP, SLC25A19, PLA2G2D,
ARAF, MYO1G, LITAF, PNLIPRP2, CHST1, SKIL, PAG1, CYBC1, LOC102723475, P2RY6, NAGK, SLC14A1, SYMPK, ATR, ING2, RUNX2, FPR1, ACP2, PTGER2, CD200, RHBDF2, SUMF1, PEX3, TNFSF4, TIPARP,
TINF2, FCMR, PARVB, TCEA1, MYCN, NLRX1, SPN, NLRP6, SIGLEC15, ATP2A2, PDGFB, CD34, GP9, SIM1, ENC1, INSR, GIMAP6, IBTK, CHD7, ANXA7, TNFAIP3, PGLYRP1, EPB42, NLRC3, TMOD1,
C1GALT1, CDS2, MARCO, DTNBP1, ACVRL1, ASNS, ST3GAL6, LCAT, PHC1, PARP14, FBLN1, HBA1, ELK4, ESR2, PTP4A2, ETS1, FBXL5, MCM7, CR2, NOD2, STEAP3, IL3RA, PLA2G4A, JCHAIN, HTR3A,
SECISBP2, CCBE1, PURA, MCOLN1, FPR2, HOXC4, NPR1, MAP3K2, ENTPD7, PF4, CBY1, SLC38A10, NR2C1, MYBL1, GPX7, TMEM64, CCNE1, MYL12A, GPX1, TBXA2R, ITGB6, ATP4A, ARCN1, FGF10, CCR1,
SEMA4B, TBX21, TGFBR3, POMC, DBNL, TBX1, CAV1, PIK3R1, OTUB2, HCST, ST8SIA1, BCR, CD27, RRAS, PIP5K1C, SUCO, SDC1, NCAPH2, TIMP2, BBS4, LY96, MCAM, RGS3, ARRB2, GIT2,
IKZF3, MECOM, RELA, BLOC1S5, PLSCR1, MIR210, GLG1, TET1, NR1D2, PAK1, GLB1, ATP6V0D2, IKZF1, ABCC2, ASH1L, PVR, TMEM14C, NPTN, GAPDH, IL27, HTRA2, KMT2A, SLC25A21, SBNO2, PARL,
DCK, BMF, MIR155, KDELR1, DNASE1, CTSE, CD36, CSF3, E2F2, IL9R, MAP2K3, PTPN11, CPA3, CTCF, BCLAF1, MTHFD1, CHI3L1, MOG, STAT1, MMP3, SOCS3, AFF1, PRMT3, BTLA, NDFIP1,
CEBPG, GSTZ1, EBF1, PTGES, RORA, CLDN7, TNFRSF13B, ACKR3, LCP2, FGG, EPO, RGS5, BTRC, MITF, RALB, CHRNA7, CYP1A1, PDLIM2, RBL1, ITGAX, RAG1, SIN3B, ITK, ERRFI1, HPRT1,
CD83, SKAP2, IDO1, PPM1D, PPP5C, CD80, B9D1, MTARC2, MFSD8, SPTA1, LIF, L3MBTL2, PITX3, CHRNA4, CHST3, AOC3, ODAD2, RPL38, COPS6, SIAE, STK10, CD226, CD3D, CAPN5, BLM,
LIG4, NKX2-3, TIMP1, GRHL3, GABPA, IGF2, CCL1, NOS2, KLF3, TNFSF12, AHSP, CRTAM, ARHGEF4, MAPKAPK2, IFNGR1, GDNF, LAMC3, FCGR2B, IGKC, DHRS7B, PDGFRB, FOS, MXI1, PHF20, SELL,
GTPBP2, CCL25, DZANK1, MPZL2, EPB41, FOXN1, KSR1, CD59, CD2AP, MARVELD2, PMS2, ATG16L1, CRY2, NCF4, PLCG1, ESR1, RABGEF1, SLC2A10, CTNNA2, DIAPH3, EIF2AK4, DAP, CDK6, CXCR4, SVIL,
LEFTY2, KRT8, BST1, LILRB4, MS4A1, DNAH11, EFEMP1, NPR2, P2RX7, SLC37A4, MDM2, PGR, GNAQ, CD37, CFC1, NLRP1, SCTR, MST1, CADM1, CXCR5, MST1R, GSTK1, IGF2BP1, CBL, CNPY3,
S100A9, TIMD4, PCGF2, COMT, MPG, IL33, CDC25A, THPO, CNMD, LSP1, PRKAA1, MINDY1, MANBA, ITGAD, SIT1, TNFRSF9, CD244, LGMN, ALG13, NFKBIE, SLC35C1, PTGS2, INPP5D, SEMA4A, MSX2,
FGF2, CAMK2G, MEF2C, NPC2, NAMPT, RNF128, ELMO1, CCL19, PIGR, CD247, MAPK14, GHR, SYT1, HOXB9, TNFRSF11A, IFNE, CYBB, CD5L, ENTPD1, NFKBIA, SETDB1, FUS, NSUN2, PILRA, CITED2,
ITGAM, LAT2, BCL2L11, MTOR, PLD2, GPR132, GNAS, NLRP3, TBXT, FBXO11, KLF15, B3GNT5, FN1, NOTCH1, PRKCH, IL2RB, HSPB1, CGAS, GPR68, TCF3, DBN1, GBP3, PLAC8, PPP3CA, ARHGEF1,
CTSS, ARHGAP5, APCS, IL18RAP, ALAS2, SLAMF8, ARID3A, CCR10, INPP4B, TNFRSF8, KDR, GPR83, HPSE, MAP3K1, STUB1, AHR, SCYL1, KCNJ1, MEGF8, ALOX5, RAD50, KLF13, CD48, RABGGTA, CCR7,
IDUA, CD81, SP3, CTSG, CD180, IRAK2, DNTT, ITPA, TPI1, ECE1, BUB1B, JAK2, SLPI, AMER1, IL21, HLX, KCNE2, SH2B2, CXCL16, POFUT2, TF, BAG3, DDX55, OSTM1, BRAF,
HBP1, KAZN, GUCY1B1, SLAMF6, BATF, CLK1, IDE, FLI1, SRPX, CD69, CD9, AGR2, SLC52A3, MAPK10, GADD45G, MAPK9, LYN, RAB27B, POLD1, MUC5B, PIKFYVE, ADORA2A, CDKN1A, HLA-DQA1, CSF1R,
IL5RA, LY75, PITPNM1, SLC12A1, CXCL6, PDE4B, TAPBP, IFNAR2, FAS, TBXAS1, RGS10, TFR2, EGLN1, LIFR, KIAA1549L, IL22, REG3G, RHCE, CLEC2D, GADD45B, F2RL1, EDN2, CRTC1, SNX5, CASP2,
AIRE, ATF4, ARSB, BCL11B, ADGRE1, MARCKSL1, HOXA3, CLEC7A, CMKLR1, RB1, PLG, C1QBP, PRKAG1, PHTF2, ICAM2, STEAP4, ICOS, HCK, LTA

Set: hematopoietic system phenotype
Link: http://www.informatics.jax.org/searches/Phat.cgi?id=MP:0005397
